Gene list: Colorectal related genes
Species: Homo sapiens
Database: Enrichr library Enrichr Users Contributed Lists 2020
Set type: gene lists contributed by users
Resource: https://maayanlab.cloud/Enrichr

Genes (51):
ACVR1B ACVR2A AKT1 APC ARID1A AXIN1 B2M BRAF BUB1B CASP8 CCND1 CDC27 CTNNB1 DCC EDNRB ELF3 EP300 ERBB3 FBXW7 FGFR3 FLCN FZD3 GPC6 KRAS MAP2K1
MAP2K4 MAP7 MAX MDM2 MIER3 MLH1 MSH2 MSH3 MSH6 MYO1B NRAS PIK3CA PIK3R1 PTPN12 RAD21 SMAD2 SMAD4 SOX9 TCERG1 TCF7L2 TGFBR2 TLR2 TLR4 TP53 TTN
VTI1A
